# autosomal recessive dyskeratosis congenita 1

Organism: Homo sapiens
Source: Alliance of Genome Resources disease annotations
Evidence codes: IAGP association of genotype and phenotype

A dyskeratosis congenita that has material basis in an autosomal recessive mutation of the NOLA3 gene on chromosome 15q14.

Associated genes (1):
- NOP10 (NOP10 ribonucleoprotein): implicated, IAGP

Identifier: DOID:0070015
Synonyms: DKCB1
Parent terms: is a Autosomal Recessive Dyskeratosis Congenita
